Compound: PD085905
Species: Homo sapiens
Database: Probes & Drugs

Targets (57):
- MINK1 (misshapen like kinase 1): biochemical pActivity 5.7
- RPS6KA5 (ribosomal protein S6 kinase A5): biochemical pActivity 8.1
- CDC42BPA (CDC42 binding protein kinase alpha): biochemical pActivity 6.5
- SGK2 (serum/glucocorticoid regulated kinase 2): biochemical pActivity 6.3
- PRKD3 (protein kinase D3): biochemical pActivity 5.6
- ROCK2 (Rho associated coiled-coil containing protein kinase 2): biochemical pActivity 8.5
- DYRK1B (dual specificity tyrosine phosphorylation regulated kinase 1B): biochemical pActivity 5.8
- STK17A (serine/threonine kinase 17a): biochemical pActivity 5.8
- IRAK1 (interleukin 1 receptor associated kinase 1): biochemical pActivity 5.6
- AKT2 (AKT serine/threonine kinase 2): biochemical pActivity 6.5
- ROCK1 (Rho associated coiled-coil containing protein kinase 1): biochemical pActivity 8.3
- CAMK2B (calcium/calmodulin dependent protein kinase II beta): biochemical pActivity 5.1
- MAPK12 (mitogen-activated protein kinase 12): biochemical pActivity 5.5
- PRKD2 (protein kinase D2): biochemical pActivity 5.9
- BRSK1 (BR serine/threonine kinase 1): biochemical pActivity 6.2
- CLK4 (CDC like kinase 4): biochemical pActivity 6.9
- PAK1 (p21 (RAC1) activated kinase 1): biochemical pActivity 5.2
- DYRK3 (dual specificity tyrosine phosphorylation regulated kinase 3): biochemical pActivity 6.05
- CDK9 (cyclin dependent kinase 9): biochemical pActivity 6.8
- GSK3B (glycogen synthase kinase 3 beta): biochemical pActivity 6.95
- RPS6KA3 (ribosomal protein S6 kinase A3): biochemical pActivity 6.2
- CDK5 (cyclin dependent kinase 5): biochemical pActivity 5.85
- AKT3 (AKT serine/threonine kinase 3): biochemical pActivity 6.45
- AKT1 (AKT serine/threonine kinase 1): biochemical pActivity 7.05
- CDK2 (cyclin dependent kinase 2): biochemical pActivity 6.5
- CSNK1G2 (casein kinase 1 gamma 2): biochemical pActivity 5.6
- MAP4K5 (mitogen-activated protein kinase kinase kinase kinase 5): biochemical pActivity 5.6
- MKNK2 (MAPK interacting serine/threonine kinase 2): biochemical pActivity 5.4
- CSNK1D (casein kinase 1 delta): biochemical pActivity 5.7
- CHEK2 (checkpoint kinase 2): biochemical pActivity 6.25
- PRKG2 (protein kinase cGMP-dependent 2): biochemical pActivity 8.55
- RPS6KB1 (ribosomal protein S6 kinase B1): biochemical pActivity 6.65
- PRKCG (protein kinase C gamma): biochemical pActivity 5.85
- CSNK1A1 (casein kinase 1 alpha 1): biochemical pActivity 5.3
- MARK2 (microtubule affinity regulating kinase 2): biochemical pActivity 5.2
- MAPK1 (mitogen-activated protein kinase 1): biochemical pActivity 6.75
- GSK3A (glycogen synthase kinase 3 alpha): biochemical pActivity 6.5
- DYRK1A (dual specificity tyrosine phosphorylation regulated kinase 1A): biochemical pActivity 6.1
- IRAK4 (interleukin 1 receptor associated kinase 4): biochemical pActivity 5.0
- SLK (STE20 like kinase): biochemical pActivity 5.4
- PKN2 (protein kinase N2): biochemical pActivity 7.3
- CAMK2D (calcium/calmodulin dependent protein kinase II delta): biochemical pActivity 5.55
- CLK2 (CDC like kinase 2): biochemical pActivity 5.8
- HIPK4 (homeodomain interacting protein kinase 4): biochemical pActivity 5.45
- PRKCD (protein kinase C delta): biochemical pActivity 7.8
- CAMK2G (calcium/calmodulin dependent protein kinase II gamma): biochemical pActivity 5.35
- CDK1 (cyclin dependent kinase 1): biochemical pActivity 6.1
- MAP4K2 (mitogen-activated protein kinase kinase kinase kinase 2): biochemical pActivity 5.4
- NEK4 (NIMA related kinase 4): biochemical pActivity 6.85
- PIM1 (Pim-1 proto-oncogene, serine/threonine kinase): biochemical pActivity 5.4
- PRKAA1 (protein kinase AMP-activated catalytic subunit alpha 1): biochemical pActivity 6.55
- MAPK13 (mitogen-activated protein kinase 13): biochemical pActivity 5.85
- PRKCQ (protein kinase C theta): biochemical pActivity 7.2
- PRKG1 (protein kinase cGMP-dependent 1): biochemical pActivity 8.95
- MARK3 (microtubule affinity regulating kinase 3): biochemical pActivity 5.3
- MAPKAPK2 (MAPK activated protein kinase 2): biochemical pActivity 5.85
- MAP4K4 (mitogen-activated protein kinase kinase kinase kinase 4): biochemical pActivity 6.5
